ING2 (Homo sapiens): relations recorded in MSigDB transcription factor motif sets

ING2 has its expression controlled by CUX1; EGR1; EGR2; EGR3; ELK1; GABPA; GABPB2; KAT2B; MAZ; NRF1; ONECUT1; RXRB; SP1; STAT5A; STAT5B; ZEB1.